Motor Cortex-cross-species cluster-Layer 5 Glutamatergic Neuron, Intratelencephalon-Projecting 1
Homo sapiens, Enrichr library Azimuth 2023

Set type: marker genes of a cell type
Resource: https://azimuth.hubmapconsortium.org/

Genes (9):
ALCAM TMEM196 CUX1 SEMA6D RMST POU6F2 TRHDE DCC PLCH1
